myoblast proliferation
Mus musculus, Gene Ontology annotations

The multiplication or reproduction of myoblasts, resulting in the expansion of a myoblast cell population. A myoblast is a mononucleate cell type that, by fusion with other myoblasts, gives rise to the myotubes that eventually develop into skeletal muscle fibers.

Identifier: GO:0051450
Parent terms: is a cell population proliferation
Child terms with annotated genes: myoblast proliferation involved in skeletal muscle regeneration (1)
Aspect: biological process
Evidence codes: IDA direct assay; IEA electronic annotation; IMP mutant phenotype; ISO sequence orthology

Genes annotated directly (10):
- Abl1 (Abl proto-oncogene 1, non-receptor tyrosine kinase): involved in, IEA
- Atoh8 (atonal bHLH transcription factor 8): involved in, IDA PMID:24186058
- Fes (Fes proto-oncogene, tyrosine kinase): involved in, IEA
- Fos (Fos proto-oncogene, AP-1 transcription factor subunit): involved in, IEA
- Gpx1 (glutathione peroxidase 1): acts upstream of or within, IMP PMID:12368211; IMP PMID:16962942
- Hgf (hepatocyte growth factor): acts upstream of or within, IDA PMID:11061428
- Igf1 (insulin-like growth factor 1): involved in, IEA; ISO
- Met (met proto-oncogene, receptor tyrosine kinase): acts upstream of or within, IMP (occurs in intercostal muscle) PMID:11061428
- Mir351 (microRNA 351): involved in, IDA PMID:30216112; IMP PMID:30216112
- Mir664 (microRNA 664): acts upstream of or within positive effect, IDA PMID:30323063

Further genes annotated to more specific terms (1):
- Mir682 (microRNA 682)
